Organism: Danio rerio
Source: Alliance of Genome Resources disease annotations
Evidence codes: IEA electronic annotation

Associated genes (1):
- cad (carbamoyl-phosphate synthetase 2, aspartate transcarbamylase, and dihydroorotase): implicated via orthology, IEA based on CAD (Hsa)

Disease: developmental and epileptic encephalopathy 50
A developmental and epileptic encephalopathy characterized by delayed psychomotor development, early-onset seizures, severe developmental regression, and normocytic anemia that has material basis in homozygous or compound heterozygous mutation in the CAD gene on chromosome 2p23.
Identifier: DOID:0080419
Synonyms: carbohydrate deficient glycoprotein syndrome type Iz; CDG1Z; CDG-Iz; CDG syndrome type Iz; congenital disorder of glycosylation type 1Z; congenital disorder of glycosylation type Iz
Parent terms: is a early infantile epileptic encephalopathy; is a autosomal recessive disease; is a developmental and epileptic encephalopathy; is a congenital disorder of glycosylation
